hindlimb morphogenesis
Homo sapiens, Harmonizome dataset GO Biological Process Annotations 2015

The process in which the anatomical structures of the hindlimb are generated and organized. (Gene Ontology, GO_0035137)

Link: http://amigo.geneontology.org/amigo/term/GO:0035137
Set type: biological process

Genes (39):
- RARG (retinoic acid receptor gamma)
- SMARCA4 (SWI/SNF related BAF chromatin remodeling complex subunit ATPase 4)
- RARB (retinoic acid receptor beta)
- BMPR1A (bone morphogenetic protein receptor type 1A)
- CHD7 (chromodomain helicase DNA binding protein 7)
- LRP6 (LDL receptor related protein 6)
- GNAS (GNAS complex locus)
- FGF4 (fibroblast growth factor 4)
- SALL1 (spalt like transcription factor 1)
- HOXD9 (homeobox D9)
- ALX4 (ALX homeobox 4)
- HOXD10 (homeobox D10)
- MECOM (MDS1 and EVI1 complex locus)
- TWIST1 (twist family bHLH transcription factor 1)
- GDF5 (growth differentiation factor 5)
- BMP4 (bone morphogenetic protein 4)
- ZBTB16 (zinc finger and BTB domain containing 16)
- ALX3 (ALX homeobox 3)
- PITX1 (paired like homeodomain 1)
- FGF8 (fibroblast growth factor 8)
- MSX1 (msh homeobox 1)
- MED1 (mediator complex subunit 1)
- RSPO2 (R-spondin 2)
- DICER1 (dicer 1, ribonuclease III)
- CTNNB1 (catenin beta 1)
- OSR2 (odd-skipped related transciption factor 2)
- SHH (sonic hedgehog signaling molecule)
- AFF3 (ALF transcription elongation factor 3)
- TFAP2B (transcription factor AP-2 beta)
- MSX2 (msh homeobox 2)
- GPC3 (glypican 3)
- OSR1 (odd-skipped related transcription factor 1)
- PITX2 (paired like homeodomain 2)
- PTCH1 (patched 1)
- WNT7A (Wnt family member 7A)
- RPGRIP1L (RPGRIP1 like)
- NOTCH1 (notch receptor 1)
- WNT3 (Wnt family member 3)
- SALL3 (spalt like transcription factor 3)
